Organism: Homo sapiens
Source: Harmonizome dataset HMDB Metabolites of Enzymes
Set type: metabolite
Association: protein-metabolite associations by manual literature curation
Measurement: association by literature curation

Genes (108):
- DGKH (diacylglycerol kinase eta)
- PRKCI (protein kinase C iota)
- LIPG (lipase G, endothelial type)
- PLCB2 (phospholipase C beta 2)
- PLEKHM1 (pleckstrin homology and RUN domain containing M1)
- DGKI (diacylglycerol kinase iota)
- PNPLA2 (patatin like domain 2, triacylglycerol lipase)
- RAF1 (Raf-1 proto-oncogene, serine/threonine kinase)
- PLCB1 (phospholipase C beta 1)
- DGKA (diacylglycerol kinase alpha)
- PNPLA3 (patatin like domain 3, 1-acylglycerol-3-phosphate O-acyltransferase)
- PLCD3 (phospholipase C delta 3)
- PLCB3 (phospholipase C beta 3)
- GMIP (GEM interacting protein)
- DGKQ (diacylglycerol kinase theta)
- PRKCQ (protein kinase C theta)
- GAL3ST1 (galactose-3-O-sulfotransferase 1)
- CDC42BPG (CDC42 binding protein kinase gamma)
- SGMS1 (sphingomyelin synthase 1)
- PITPNM1 (phosphatidylinositol transfer protein membrane associated 1)
- PNLIPRP3 (pancreatic lipase related protein 3)
- AWAT1 (acyl-CoA wax alcohol acyltransferase 1)
- DGAT1 (diacylglycerol O-acyltransferase 1)
- DEF8 (differentially expressed in FDCP 8 homolog)
- CDIPT (CDP-diacylglycerol--inositol 3-phosphatidyltransferase)
- CDS2 (CDP-diacylglycerol synthase 2)
- CDC42BPB (CDC42 binding protein kinase beta)
- PNLIP (pancreatic lipase)
- LIPC (lipase C, hepatic type)
- PLPP3 (phospholipid phosphatase 3)
- PRKCD (protein kinase C delta)
- TRPC7 (transient receptor potential cation channel subfamily C member 7)
- TRPC6 (transient receptor potential cation channel subfamily C member 6)
- PRKCG (protein kinase C gamma)
- UNC13A (unc-13 homolog A)
- DGAT2 (diacylglycerol O-acyltransferase 2)
- PRKD3 (protein kinase D3)
- DGAT2L6 (diacylglycerol O-acyltransferase 2 like 6)
- VAV2 (vav guanine nucleotide exchange factor 2)
- CDC42BPA (CDC42 binding protein kinase alpha)
- DAGLA (diacylglycerol lipase alpha)
- ARHGEF2 (Rho/Rac guanine nucleotide exchange factor 2)
- AKAP13 (A-kinase anchoring protein 13)
- PRKCB (protein kinase C beta)
- RASGRP2 (RAS guanyl releasing protein 2)
- ARHGEF28 (Rho guanine nucleotide exchange factor 28)
- LIPF (lipase F, gastric type)
- KSR1 (kinase suppressor of ras 1)
- PLCE1 (phospholipase C epsilon 1)
- DGKG (diacylglycerol kinase gamma)
- PNLIPRP1 (pancreatic lipase related protein 1)
- UNC13C (unc-13 homolog C)
- PRKCE (protein kinase C epsilon)
- RASGRP1 (RAS guanyl releasing protein 1)
- PLCG2 (phospholipase C gamma 2)
- DAGLB (diacylglycerol lipase beta)
- MOGAT2 (monoacylglycerol O-acyltransferase 2)
- ROCK2 (Rho associated coiled-coil containing protein kinase 2)
- DGKB (diacylglycerol kinase beta)
- TRPC3 (transient receptor potential cation channel subfamily C member 3)
- SLC27A1 (solute carrier family 27 member 1)
- STAC3 (SH3 and cysteine rich domain 3)
- AGK (acylglycerol kinase)
- MOGAT1 (monoacylglycerol O-acyltransferase 1)
- PRKCZ (protein kinase C zeta)
- PLPP1 (phospholipid phosphatase 1)
- KSR2 (kinase suppressor of ras 2)
- MYO9B (myosin IXB)
- PLEKHM3 (pleckstrin homology domain containing M3)
- DGKK (diacylglycerol kinase kappa)
- PRKCA (protein kinase C alpha)
- ROCK1 (Rho associated coiled-coil containing protein kinase 1)
- CHPT1 (choline phosphotransferase 1)
- PLPP2 (phospholipid phosphatase 2)
- TNS2 (tensin 2)
- PLCG1 (phospholipase C gamma 1)
- PLCD4 (phospholipase C delta 4)
- PCYT1A (phosphate cytidylyltransferase 1A, choline)
- SGMS2 (sphingomyelin synthase 2)
- CIT (citron rho-interacting serine/threonine kinase)
- MOGAT3 (monoacylglycerol O-acyltransferase 3)
- DGKD (diacylglycerol kinase delta)
- PRKD1 (protein kinase D1)
- AWAT2 (acyl-CoA wax alcohol acyltransferase 2)
- PLCH1 (phospholipase C eta 1)
- VAV3 (vav guanine nucleotide exchange factor 3)
- PRKD2 (protein kinase D2)
- RASSF1 (Ras association domain family member 1)
- PGS1 (phosphatidylglycerophosphate synthase 1)
- LPL (lipoprotein lipase)
- BRAF (B-Raf proto-oncogene, serine/threonine kinase)
- PLCD1 (phospholipase C delta 1)
- CDS1 (CDP-diacylglycerol synthase 1)
- PNPLA4 (patatin like domain 4, phospholipase and triacylglycerol lipase)
- ARHGAP45 (Rho GTPase activating protein 45)
- DGKE (diacylglycerol kinase epsilon)
- RAPGEF2 (Rap guanine nucleotide exchange factor 2)
- PNLIPRP2 (pancreatic lipase related protein 2 (gene/pseudogene))
- LIPE (lipase E, hormone sensitive type)
- PLCZ1 (phospholipase C zeta 1)
- PRKCH (protein kinase C eta)
- PLCH2 (phospholipase C eta 2)
- PLCB4 (phospholipase C beta 4)
- RASGRP4 (RAS guanyl releasing protein 4)
- ARAF (A-Raf proto-oncogene, serine/threonine kinase)
- ARHGAP29 (Rho GTPase activating protein 29)
- UNC13B (unc-13 homolog B)
- CEL (carboxyl ester lipase)

Set: DG(20:0/0:0/20:3n9)
Link: http://www.hmdb.ca/metabolites/HMDB56070
